microRNA set: GO0071870 cellular response to catecholamine stimulus
Species: Homo sapiens
Database: miEAA, miRWalk GO mature

microRNAs (21):
hsa-let-7b-5p, hsa-miR-1-3p, hsa-miR-101-3p, hsa-miR-103a-3p, hsa-miR-106a-5p, hsa-miR-124-3p, hsa-miR-155-5p, hsa-miR-16-5p, hsa-miR-17-5p, hsa-miR-182-5p, hsa-miR-18a-3p, hsa-miR-30a-5p, hsa-miR-320a-3p, hsa-miR-320b, hsa-miR-324-3p, hsa-miR-331-3p, hsa-miR-335-5p, hsa-miR-504-5p, hsa-miR-589-3p, hsa-miR-615-3p, hsa-miR-96-5p
